Phenotype: Purkinje cell
Species: Danio rerio
Database: ZFIN single-gene phenotypes, by affected structure or process
Description: The output neuron of the cerebellar cortex.
Identifier: ZFA:0009071
Synonyms: Purkinje cells
Parent terms: is a CNS neuron (sensu Vertebrata); is a efferent neuron; part of Purkinje cell layer corpus cerebelli; part of Purkinje cell layer valvula cerebelli
Aspect: zebrafish anatomy

Genes whose perturbation gives this phenotype (16):
- npc1 (Niemann-Pick disease, type C1): (disorganized) npc1<hg37/hg37> ZDB-PUB-180824-1
- vldlr (very low density lipoprotein receptor): (inserted into granular layer corpus cerebelli) vldlr<ic3030/ic3030> (AB) ZDB-PUB-190724-9
- polr3b (polymerase (RNA) III (DNA directed) polypeptide B): (decreased distribution) AB + MO1-polr3b ZDB-PUB-230119-1
- nop56 (NOP56 ribonucleoprotein homolog): (absent) nop56<sa12582/sa12582> ZDB-PUB-220827-10; (absence of anatomical entity) nop56<sa12582/sa12582> ZDB-PUB-220827-10
- ift54 (intraflagellar transport 54): (decreased distribution) traf3ip1<tp49d/tp49d> ZDB-PUB-240613-8; (decreased amount) traf3ip1<tp49d/tp49d> ZDB-PUB-240613-8
- sil1 (SIL1 nucleotide exchange factor): (decreased amount) AB + MO1-sil1 ZDB-PUB-161030-8; (decreased amount) AB + MO2-sil1 ZDB-PUB-161030-8
- stub1 (STIP1 homology and U-Box containing protein 1): (dendrite disorganized) stub1<zf3824/zf3824> (TL) ZDB-PUB-211012-6; (dendrite increased diameter) stub1<zf3824/zf3824> (TL) ZDB-PUB-211012-6; (dendritic spine increased amount) stub1<zf3824/zf3824> (TL) ZDB-PUB-211012-6; 2 more
- reln (reelin): (inserted into granular layer corpus cerebelli) reln<nub23/nub23>; nkhspGFFDMC28CEt; nkuasgfp1aTg (AB) ZDB-PUB-190724-9; (inserted into granular layer corpus cerebelli) reln<nub23/nub23> (AB) ZDB-PUB-190724-9; (neuron projection disoriented) reln<nub23/nub23> (AB) ZDB-PUB-190724-9; 1 more
- vps41 (VPS41 subunit of HOPS complex): (spatial pattern) WT + CRISPR1-vps41 ZDB-PUB-210326-10
- gjd2b (gap junction protein delta 2b): (dendritic branch decreased length) gjd2b<ncb215/ncb215> (IND) ZDB-PUB-210805-2; (action potential initiation decreased process quality) gjd2b<ncb215/ncb215> (IND) ZDB-PUB-210805-2; (dendrite extension decreased process quality) gjd2b<ncb215/ncb215> (IND) ZDB-PUB-210805-2; 1 more
- sacs (sacsin molecular chaperone): (decreased amount) sacs<irc1/irc1>; bz6Tg ZDB-PUB-210828-33; (decreased amount) sacs<irc1/irc1> ZDB-PUB-210828-33
- prmt8b (protein arginine methyltransferase 8b): (dendrite decreased branchiness) WT + MO1-prmt8b ZDB-PUB-151216-1; (dendrite decreased branchiness) WT + MO4-prmt8b ZDB-PUB-151216-1; (dendrite decreased branchiness) prmt8b<ncv102/ncv102>; knu3Tg ZDB-PUB-151216-1; 1 more
- atg4da (autophagy related 4D, cysteine peptidase a): (decreased amount) AB + MO1-atg4da ZDB-PUB-150416-2
- dab1a (DAB adaptor protein 1a): (inserted into granular layer corpus cerebelli) dab1a<ic3031/ic3031> (AB) ZDB-PUB-190724-9
- snx14 (sorting nexin 14): (decreased amount) AB/TU + MO1-snx14 ZDB-PUB-150408-10
- atxn7 (ataxin 7): (decreased amount) AB + MO2-atxn7 ZDB-PUB-121220-1
